Organism: Mus musculus (genes given as human orthologs)
Source: Harmonizome dataset MPO Gene-Phenotype Associations
Set type: phenotype
Association: gene-phenotype associations from phenotyping studies of knockout mice
Measurement: association by various assays depending on phenotype

Genes (22):
AIRE, B2M, CD38, CIITA, CTSB, CTSS, CTSV, E2F1, HLA-DQB1, ICOS, IGHM, IL4, INS, MERTK, MTUS1, PDCD1LG2, PLA2G4A, PRF1, PTPRN, RAPGEF3, TLR2, TNFRSF9

Gene set: insulitis
a histological change in the islets of Langerhans characterized by edema and the infiltration of small numbers of white blood cells (Mammalian Phenotype Ontology, MP_0004031)
Link: http://www.informatics.jax.org/searches/Phat.cgi?id=MP:0004031
